Set: HEXB
Species: Homo sapiens
Database: Harmonizome dataset Pathway Commons Protein-Protein Interactions
Description: hexosaminidase B (beta polypeptide). Hexosaminidase B is the beta subunit of the lysosomal enzyme beta-hexosaminidase that, together with the cofactor GM2 activator protein, catalyzes the degradation of the ganglioside GM2, and other molecules containing terminal N-acetyl hexosamines. Beta-hexosaminidase is composed of two subunits, alpha and beta, which are encoded by separate genes. Both beta-hexosaminidase alpha and beta subunits are members of family 20 of glycosyl hydrolases. Mutations in the alpha or beta subunit genes lead to an accumulation of GM2 ganglioside in neurons and neurodegenerative disorders termed the GM2 gangliosidoses. Beta subunit gene mutations lead to Sandhoff disease (GM2-gangliosidosis type II). Alternatively spliced transcript variants encoding different isoforms have been found for this gene. [provided by RefSeq, May 2014] (NCBI Entrez Gene Database, 3074)
Link: http://www.ncbi.nlm.nih.gov/gene/3074
Set type: interacting protein
Association: protein-protein associations from low-throughput or high-throughput protein-protein interaction data
Measurement: association by data aggregation

Genes (20):
- ALDH1B1 (aldehyde dehydrogenase 1 family member B1)
- UBC (ubiquitin C)
- GM2A (ganglioside GM2 activator)
- PDCD10 (programmed cell death 10)
- IPO9 (importin 9)
- EIF2D (eukaryotic translation initiation factor 2D)
- BNIP2 (BCL2 interacting protein 2)
- HK2 (hexokinase 2)
- TATDN1 (TatD DNase domain containing 1)
- EZR (ezrin)
- CSNK2B (casein kinase 2 beta)
- RPL22 (ribosomal protein L22)
- PLPBP (pyridoxal phosphate binding protein)
- HK1 (hexokinase 1)
- UBR7 (ubiquitin protein ligase E3 component n-recognin 7)
- FBXO6 (F-box protein 6)
- IPO5 (importin 5)
- GTF3C4 (general transcription factor IIIC subunit 4)
- FH (fumarate hydratase)
- TUFM (Tu translation elongation factor, mitochondrial)
